Zfp771 (zinc finger protein 771)
Mus musculus, DoRothEA, low-confidence levels D and E

Confidence scale: A (highest, curated) to E (lowest, predicted from motifs or co-expression)

Confidence E, positive mode of regulation (402):
1110065P20Rik, 2300009A05Rik, 2310011J03Rik, 2510002D24Rik, 2510039O18Rik, Abcd1, Abhd8, Acot8, Actl10, Adat3, Adcy5, Adi1, Adissp, Adk, Adra2c, AI837181, Aip, Ajm1, Akt1s1, Alkbh7, Ankrd34a, Ankrd35, Anks1, Antkmt, Ap1m1,
Arhgef25, Arl2, Asb2, Atg4d, Atg9a, Atp5f1d, Atp6v1f, Aurkaip1, B020011L13Rik, Babam1, Bach1, BC031181, Bcat2, Bcl7c, Bloc1s4, Borcs6, Brd3os, Btbd2, Btbd6, C030006K11Rik, C1qtnf4, Cacfd1, Cactin, Camk1, Cand2,
Capza1, Capza1b, Cbx7, Ccdc102a, Ccdc106, Ccdc107, Ccdc124, Ccdc85b, Ccdc92, Ccnd3, Ccnq, Cd320, Cd81, Cdipt, Cdk2ap2, Cenpb, Chchd10, Chst12, Chst7, Cisd3, Ckb, Clip3, Clpp, Clta, Comtd1,
Coprs, Cops9, Coro6, Cst3, Cst5, Ctf1, Ctu1, Ctxn1, Cuedc2, Cuta, Cyhr1, D8Ertd738e, Dbndd2, Dcxr, Dda1, Ddrgk1, Dexi, Dmac2, Dmwd, Dohh, Dpm3, Eci1, Ecsit, Elob, Emc6,
Endog, Entrep3, Epn1, Eva1b, Evi5l, Fam174c, Fam50b, Fam53a, Fam89b, Fbxl15, Fgf22, Fis1, Fiz1, Fkbp2, Fkrp, Fmc1, Fxr2, Fxyd6, Gadd45gip1, Gas2l1, Gcat, Gcdh, Gfer, Gipc1, Gpr137,
Grcc10, Grik5, Gtpbp6, H2ax, Hacd1, Hagh, Hand2, Hax1, Hdhd5, Hexd, Hgh1, Hmg20b, Hsd17b10, Hspb1, Hspbp1, Ift22, Il17rc, Ints15, Ipmk, Irf2bp1, Itpk1, Izumo4, Josd2, Jtb, Kcnh2,
Kcnip3, Kdg4, Kifc2, Klf15, Klhl26, Klhl42, Lage3, Lamtor1, Leng1, Lims2, Lrfn3, Lrp3, Lrrc8b, Lsm10, Lzts3, Maf1, Manbal, Map2k2, Map3k10, Map6, Map7d1, Mark4, Maz, Mbd3, Mblac1,
Mcat, Mcoln1, Mcrip2, Mesp1, Metrn, Mettl26, Mfap3, Mien1, Mllt1, Mlycd, Mob2, Mospd3, Mpg, Mpp2, Mpst, Mrpl10, Mrpl23, Mrpl28, Mrpl34, Mrpl4, Mrpl41, Mrpl43, Mrpl57, Mrps2, Mrps21,
Mrps26, Mrps34, Mtln, Myl9, Naa38, Nacad, Naxe, Ncbp2as2, Ndufaf3, Ndufaf8, Ndufs8, Necab3, Nfkbib, Ngrn, Nme3, Nme4, Nosip, Npdc1, Npr2, Nr1h2, Nr2f6, Nrl, Nt5c3b, Nudt16l1, Nyap1,
Obsl1, Orai3, Oscp1, Pard6a, Paxx, Pcyt2, Pdxp, Pdzrn4, Peli3, Pfkm, Pgm5, Phyhd1, Pias4, Pin1, Pin1rt1, Pip5k1c, Pkd1, Plekhf1, Plpp7, Pmm1, Pnmt, Pnpla2, Polr2i, Pomgnt2, Ppp1r12c,
Ppp1r14a, Ppp1r16a, Ppp1r3f, Prdm11, Prr7, Psd, Psmc5, Ptbp3, Ptdss2, Pusl1, Pxmp2, R3hcc1, Rab11fip3, Rangrf, Rbm38, Rcc1l, Rex1bd, Rnaseh2c, Rom1, Rpl13, Rpp25l, Rps19bp1, Rras, Rtl5, Rtl8a,
Rtl8b, Rtl8c, Rtn2, Sac3d1, Sat2, Scaf1, Scarf2, Scmh1, Scyl1, Sdf4, Sdhaf1, Selenow, Senp3, Serp2, Sgf29, Shisa4, Sigmar1, Six5, Slc25a38, Slc25a42, Slc2a8, Slc33a2, Slc35e4, Slc39a3, Slc45a1,
Slc8a2, Slx9, Smarcd2, Smim10l1, Snapc2, Sod3, Speg, Sphk2, Spout1, Spsb3, Ssna1, St3gal3, St6galnac6, Stub1, Syde1, Taf6l, Tceal1, Tex264, Tgfb1i1, Tgfbr3l, Thap11, Thap7, Tma7, Tmem120a, Tmem129,
Tmem150a, Tmem160, Tmem161a, Tmem198, Tmem200b, Tmem203, Tmem223, Tmem240, Tmub1, Tnfsf12, Tnrc18, Tns1, Tollip, Tpgs1, Tprn, Tradd, Trappc5, Trim28, Trir, Trmt112, Trmt61a, Trnp1, Trp53i13, Tsc22d4, Tspan18,
Tsr3, Tst, Ttc38, Ttll11, Ttll12, Tusc1, Tusc2, Ube2m, Ube2s, Ubl4a, Ubl7, Uck1, Ucn, Ugcg, Uqcc3, Uqcr11, Wdr13, Wdr24, Wdr83os, Wfs1, Wnt6, Xkr8, Ydjc, Yipf3, Zbtb45,
Zbtb7a, Zdhhc13, Zfp141, Zfp219, Zfp358, Zfp386, Zfp41, Zfp414, Zfp428, Zfp444, Zfp503, Zfp524, Zfp579, Zfp580, Zfp637, Zfp653, Zfp688, Zfp703, Zfp719, Zfp764, Zfp764l1, Zfp768, Zfp787, Zfp853, Zfp865,
Zfpm1, Znhit2
